Organism: Macaca mulatta
Source: Gene Ontology annotations
Aspect: biological process
Evidence codes: IEA electronic annotation

Genes annotated directly (3):
- PDGFRA (platelet derived growth factor receptor alpha): involved in, IEA
- PDGFRB (platelet derived growth factor receptor beta): involved in, IEA
- TCF21 (transcription factor 21): involved in, IEA

GO term: metanephric glomerular capillary formation
The process that gives rise to a metanephric glomerular capillary. This process pertains to the initial formation of a structure from unspecified parts.
Identifier: GO:0072277
Parent terms: is a glomerular capillary formation; part of metanephric glomerulus vasculature morphogenesis
